# PD226956

Organism: Homo sapiens
Source: Probes & Drugs

Targets (7):
- ALDH1A1 (aldehyde dehydrogenase 1 family member A1): biochemical pActivity 4.55
- MAPT (microtubule associated protein tau): biochemical pActivity 4.55
- HPGD (15-hydroxyprostaglandin dehydrogenase): biochemical pActivity 4.5
- ZMPSTE24 (zinc metallopeptidase STE24): biochemical pActivity 5.59
- RCE1 (Ras converting CAAX endopeptidase 1): biochemical pActivity 4.94
- HTT (huntingtin): biochemical pActivity 5.35
- KDM4E (lysine demethylase 4E): biochemical pActivity 4.55
